Organism: Homo sapiens
Source: PANTHER Pathway, Enrichment Map gene sets

Genes (18):
NTN3, SRGAP1, DCC, RAC1, NTNG1, CXCR4, ABL1, CXCL12, SLIT1, CDC42, SLIT2, RAC2, RHOC, NTN1, NTN4, NTNG2, ROBO1, SLIT3

Pathway: Axon guidance mediated by Slit Robo
Identifier: P00008
